biotin carboxylase activity
Dictyostelium discoideum, Gene Ontology annotations

Catalysis of the reaction: ATP + biotin-carboxyl-carrier protein + CO2 = ADP + phosphate + carboxybiotin-carboxyl-carrier protein.

Identifier: GO:0004075
Parent terms: is a ligase activity, forming carbon-nitrogen bonds
Aspect: molecular function
Evidence codes: IEA electronic annotation; ISS sequence or structural similarity

Genes annotated directly (2):
- accA (acetyl-CoA carboxylase): enables, IEA; ISS
- pccA (propanoyl-CoA:carbon dioxide ligase alpha subunit): enables, IEA
